Organism: Caenorhabditis elegans
Source: WormEnrichr library Coexpression Predicted GO Biological Process 2018
Set type: genes predicted for the term from their co-expression with genes already linked to it

Genes (157):
ets-9, F35F10.1, ugt-23, irg-4, ctl-1, C17C3.1, flp-20, tatn-1, asp-14, bas-1, swt-7, sgk-1, cdf-2, ndub-3, prx-6, ftn-2, dhp-1, hacl-1, nhr-8, K12H4.7, cdr-1, atf-4, dhs-28, acox-1.6, nduf-6,
F42F12.4, gpx-1, qdpr-1, inx-16, gst-42, tdo-2, dhcr-24, ctsa-2, gpd-3, prx-13, mecr-2, gcp-2.1, vha-20, gtf-2A2, gbh-2, cysl-1, dpm-1, pxl-1, haf-9, kmo-1, spl-1, asg-2, gst-4, sek-4, mrps-12,
C01B10.3, cdr-2, jun-1, hpd-1, apy-1, W02B12.1, ech-8, cbl-1, gst-1, tmem-135, nduf-9, cal-2, kqt-2, gcs-1, C26C6.9, sodh-2, cpz-2, pah-1, nspg-6, natc-2, ctl-2, cln-3.3, Y7A5A.1, ctsa-4.1, gstk-1,
nhx-3, gob-1, gpa-17, dct-17, pyk-2, got-1.2, cth-2, nipi-4, zipt-2.1, hgo-1, asp-8, abhd-5.1, F09E5.3, afmd-2, sod-1, pcp-3, immt-1, D2021.4, nhr-69, Y105C5A.24, ZK550.6, ger-1, R09F10.1, srp-6, F56F10.1,
dif-1, gba-1, K07E3.4, unc-98, kynu-1, prdx-2, prx-5, mrp-3, F36F2.1, T02G5.7, acaa-2, sulp-8, pcp-1, ctsa-3.1, wdr-23, oatr-1, R102.4, F25E2.3, lfe-2, C26B9.5, F11E6.6, nhr-80, pbo-4, vha-4, cri-2,
maoc-1, pgp-3, gpd-2, hrg-1, R11F4.1, har-1, cyp-33C9, dpyd-1, aqp-4, R07E3.1, daf-22, T25B9.9, mev-1, cat-4, gas-1, ets-4, gsnl-1, hizr-1, mul-1, skr-3, dhod-1, acox-1.4, Y62E10A.13, vha-1, pcp-2,
slc-36.2, C55A6.7, F07A11.5, cysl-2, gst-10, dao-3, haf-4

Gene list: glutathione metabolic process (GO:0006749)
